# Long peptidoglycan recognition proteins (PGRP-L)

Organism: Drosophila melanogaster
Source: FlyBase gene groups

Members (6):
PGRP-LD, PGRP-LE, PGRP-LC, PGRP-LA, PGRP-LF, PGRP-LB

Identifier: FBgg0000600
Parent terms: subgroup of Peptidoglycan recognition proteins (PGRP)
